microRNA set: RP11-159G9.5
Species: Homo sapiens
Database: miEAA, NPInter mature

microRNAs (2):
hsa-miR-520f-3p, hsa-miR-218-1-3p
